# PMC10981749__F8

Organism: Homo sapiens
Source: Harmonizome dataset PFOCR Pathway Figure Associations 2024
Set type: pathway
Association: protein-pathway associations extracted from figures in published literature
Measurement: association by literature curation

Model for the induction of proinflammatory SASP by typhoid toxin (Pathway Figure Optical Character Recognition, )

Genes (7):
- ATF3 (activating transcription factor 3)
- CGAS (cyclic GMP-AMP synthase)
- EIF2A (eukaryotic translation initiation factor 2A)
- IFNAR1 (interferon alpha and beta receptor subunit 1)
- IFNAR2 (interferon alpha and beta receptor subunit 2)
- IL18 (interleukin 18)
- TBK1 (TANK binding kinase 1)

Study: PMC10981749
Link: https://pfocr.wikipathways.org/figures/PMC10981749__F8.html
